# HOXC10 (homeobox C10)

Organism: Homo sapiens
Source: ChEA3 tissue library, endocrine glands
Content: genes co-expressed with the factor in samples of this tissue

Co-expressed genes (300):
PENK HAND1 SORCS3 SEZ6L CHGB FAM163B MRAP2 CYP11B2 RP11-1113L8.2 KLF14 C1RL ST8SIA3 NEUROD4 AC000041.10 INSM1 HSD3BP2 SLC6A2 SLC47A1 HSD3B2 LRRTM3 RIT2 CHRNA3 FNDC9 ALPL PPP1R17
TBX20 EVX1 CNTN1 SLC18A1 PHYHIP SHISA8 KCNJ9 STEAP4 NGB CALY AADAC ADGRA1 HSD3BP1 CCDC177 ABCB1 CACNA1E MOXD1 CACNG3 PNMT AKR1B1 CES5A KCNK3 DBH ADRA2C KCNJ5
ADGRV1 RP11-485B17.10 KCNN2 HGF HOXA10 PHOX2B QPCT DGKK C7 RP1-20N18.4 NSG2 GHSR FAM25A NKAIN1 SFRP5 C1R KCNK9 ALKAL2 CLVS2 EMILIN1 CBLN4 GKN1 GOLM1 PIRT FADS2
PLCXD3 KCNQ1 PPFIA2 HAO2 DDC CYP11B1 KNCN FABP6 MTRNR2L2 HSD3B1 VSTM2A ST3GAL4 WNT6 TEX26 SLC51B PON1 VAT1L DDR2 ALAD ADCYAP1R1 NPTX2 SCGB1D2 VTN ZNF275 CTD-2007N20.1
EDNRB RUNDC3B CREBL2 NPBWR2 HS6ST1 SLC1A4 SHISA7 SLC46A1 CTSD CYP21A2 TPBGL AQP7P3 SPON1 FBLN5 RP11-411G2.1 EPHX1 LUM RGN GPR6 SLC37A2 SLC10A4 LSP1 C4BPAP2 C1S ATP4A
RAET1G LAMC3 PHOX2A CCDC69 DNER SLC38A11 IL27 AEBP1 C2CD2 NXPH1 RTP2 RAB3C SDC3 SCG2 HAND2 SSTR5 C11orf96 C11orf86 RP11-727A23.8 APOE CSDC2 HMGB3P10 SLC23A2 NDRG4 STAR
S1PR3 CD14 A2M LRRC32 APCS MGP TAFA1 IGHV3-36 PPP1R1B C1QTNF1 HOXC8 MYZAP SREBF1 GNG3 TH SYT6 ADAMTSL2 ABCB4 HOXC5 PDGFD PTX4 BABAM2 PABPC1L2B HOXB6 PTGDS
ATP2B3 DDX39BP2 CYP19A1 ALDH2 RGS7BP FHL5 NFASC KCNJ8 VEGFD SYNPO AC138472.4 SERPING1 MS4A8 BCAN ALAS1 SST PDZRN3 ANTXR1 NEURL1B MUC13 NR2F1 FEV ALDH3A2 TSHZ2 SYT4
PGM5 FMO2 HEPH MGST1 COQ8A SERPINA5 AS3MT SKAP1 ELOVL5 AOX1 PTCD2P2 MYO7A C3 MAP3K5 GASK1B SLC9A3P3 PLPP1 SERPINA3 SEPTIN4 PAK5 RIMS2 SH3RF3 MVP APCDD1 XXBAC-BPG111L9.11
PDGFRA PODXL2 HEYL FNDC4 IGHV1-58 PDE2A IGHV7-27 TRPC7 EPB41L1 ARSF CNN2P3 RP11-415I12.2 FERMT1 KRTAP13-2 RP11-240E2.2 KIF26A GRID2 C2orf69P2 FBXL7 SPON2 KLHL4 CAMK1 TMEM200C RAPGEF4 MRPS36P4
SEMA3B PCDHB4 FAM9A FAM43B NDRG2 MTCO1P39 PDGFRB CDHR1 JAZF1 NR5A1 AGTR1 KCNK2 AC009336.19 CYB561A3 SYN1 STAT5A RP11-537H15.4 BCL2L10 CAPN9 CALR4P GRAMD1B AP2A1 ASTN1 C14orf132 FCN3
CYP17A1 COLGALT2 HNRNPA1P9 COL6A4P1 GALM LY6D INMT CYB5B TMOD1 NKD2 PEBP1 MTRNR2L12 GNG8 PAMR1 SEPTIN6 CPLX2 RIPPLY1 PLBD2 COBLL1 CRYBA2 COLEC11 RP13-346H10.2 RGS5 CCN4 RERG
